Organism: Canis lupus familiaris
Source: Gene Ontology annotations
Aspect: cellular component
Evidence codes: IBA biological aspect of ancestor; IEA electronic annotation

Genes annotated directly (7):
- EXOSC10 (exosome component 10): part of, IEA; IBA
- EXOSC3 (exosome component 3): part of, IEA
- EXOSC5 (exosome component 5): part of, IEA
- EXOSC8 (exosome component 8): part of, IEA
- MTREX (Mtr4 exosome RNA helicase): colocalizes with, IEA
- NVL (nuclear VCP like): colocalizes with, IEA
- WDR74 (WD repeat domain 74): colocalizes with, IEA

Genes annotated directly: part of, IBA; IEA (7):
- DIS3 (DIS3 homolog, exosome endoribonuclease and 3'-5' exoribonuclease)
- EXOSC1 (exosome component 1)
- EXOSC2 (exosome component 2)
- EXOSC4 (exosome component 4)
- EXOSC6 (exosome component 6)
- EXOSC7 (exosome component 7)
- EXOSC9 (exosome component 9)

GO term: nuclear exosome (RNase complex)
A ribonuclease complex that has 3-prime to 5-prime processive and distributive hydrolytic exoribonuclease activity and endoribonuclease activity, producing 5-prime-phosphomonoesters. Participates in a multitude of cellular RNA processing and degradation events preventing nuclear export and/or translation of aberrant RNAs. Restricted to processing linear and circular single-stranded RNAs (ssRNA) only. RNAs with complex secondary structures may have to be unwound or pre-processed by co-factors prior to entering the complex, esp if the 3-prime end is structured.
Identifier: GO:0000176
Synonyms: eukaryotic exosome multienzyme ribonuclease complex; nuclear exosome (ribonuclease complex); nuclear exosome multienzyme ribonuclease complex
Parent terms: is a exosome (RNase complex); is a nuclear protein-containing complex; part of nuclear lumen
